GO term: GTPase activator activity
Species: Candidozyma auris
Database: Gene Ontology annotations
Description: Binds to and increases the activity of a GTPase, an enzyme that catalyzes the hydrolysis of GTP.
Identifier: GO:0005096
Synonyms: GAP activity
Parent terms: is a enzyme activator activity; is a GTPase regulator activity
Aspect: molecular function
Evidence codes: IEA electronic annotation; IMP mutant phenotype

Genes annotated directly (4):
- B9J08_000692: contributes to, IEA
- B9J08_003995: contributes to, IEA
- B9J08_004906: contributes to, IEA
- IRA2 (Ras GTPase activating protein IRA2): enables, IMP PMID:37671881

Genes annotated directly: enables, IEA (8):
B9J08_001739 B9J08_002623 B9J08_003212 B9J08_004178 CJI97_000443 CJI97_003287 CJI97_004097 CJI97_005019
